Organism: Homo sapiens
Source: Enrichr library Rummagene signatures
Set type: gene sets mined from supplementary tables of open-access papers
Resource: https://rummagene.com/

Labelled down (68):
BUD23, CAVIN1, H1-2, INSM1, IRF5, IRF7, KHSRP, MED1, MICAL2, MRTFA, MSX2, MYD88, NEUROD1, NFE2L2, NFYC, NME1-NME2, NME2, NME2P1, NPNT, NR1H2, NR5A2, NSD3, PCSK1, PGD, PINK1,
PIWIL2, PKHD1, POLR2H, PPRC1, PRKAR1A, PRLR, PSMD2, PSMD7, PTPN22, RALA, RASD1, RELA, RHOG, RNF40, S1PR3, SAFB, SCRT2, SELENOT, SETD7, SIGMAR1, SIX2, SMAD1, SMARCB1, SMO, SNCA,
SOD2, SYNPO, TADA3, TAF11, TAF6, TCF3, TCIRG1, TGIF1, THOC5, TRAF7, TRIM38, TRPV4, TUBB4A, UBA7, USP16, WDR5, ZC3H12A, ZNF593

Set: PMC6547541-13059 2019 1713 MOESM2 ESM.xlsx-Betw DN-Unnamed 57
Study: PMC6547541
